# GO0001726 ruffle

Organism: Mus musculus
Source: miEAA, miRWalk GO mature

microRNAs (28):
- mmu-let-7b-5p
- mmu-miR-124-3p
- mmu-miR-136-5p
- mmu-mir-137
- mmu-miR-145a-5p
- mmu-miR-149-5p
- mmu-miR-15a-5p
- mmu-miR-17-5p
- mmu-miR-181a-5p
- mmu-miR-190a-5p
- mmu-miR-195a-5p
- mmu-miR-199a-5p
- mmu-miR-19b-3p
- mmu-miR-1a-3p
- mmu-miR-223-3p
- mmu-miR-24-3p
- mmu-miR-26a-5p
- mmu-miR-297a-5p
- mmu-miR-30e-5p
- mmu-miR-324-3p
- mmu-miR-340-5p
- mmu-miR-34b-5p
- mmu-miR-362-5p
- mmu-miR-425-5p
- mmu-miR-541-5p
- mmu-miR-758-3p
- mmu-miR-7b-5p
- mmu-miR-9-5p
